Organism: Homo sapiens
Source: Comparative Toxicogenomics Database

Marker or mechanism genes (9):
- NGF (nerve growth factor): PMID 17715210
- LEP (leptin): PMID 15717844
- GABRA2 (gamma-aminobutyric acid type A receptor subunit alpha2): PMID 19833324
- ADIPOQ (adiponectin, C1Q and collagen domain containing): PMID 15717844
- POMC (proopiomelanocortin): PMID 18201294
- DRD2 (dopamine receptor D2): PMID 11751029
- RETN (resistin): PMID 15717844
- OPRM1 (opioid receptor mu 1): PMID 20201854
- BDNF (brain derived neurotrophic factor): PMID 17715210

Disease: Heroin Dependence
Identifier: MESH:D006556
